# neuropeptide signaling pathway (GO:0007218)

Organism: Danio rerio
Source: FishEnrichr library GO Biological Process 2018
Set type: genes annotated to a Gene Ontology biological process

Genes (51):
- adcyap1a (adenylate cyclase activating polypeptide 1a)
- adcyap1b (adenylate cyclase activating polypeptide 1b)
- agrp (agouti related neuropeptide)
- cysltr2a (cysteinyl leukotriene receptor 2a)
- cysltr2b (cysteinyl leukotriene receptor 2b)
- galr1a (galanin receptor 1a)
- galr1b (galanin receptor 1b)
- galr2a (galanin receptor 2a)
- galr2b (galanin receptor 2b)
- glra1 (glycine receptor, alpha 1)
- glra2 (glycine receptor, alpha 2)
- glra3 (glycine receptor, alpha 3)
- glra4a (glycine receptor, alpha 4a)
- glrba (glycine receptor, beta a)
- glrbb (glycine receptor, beta b)
- kiss1ra (KISS1 receptor a)
- kiss1rb (KISS1 receptor b)
- LOC100334739 (leukotriene B4 receptor 1-like)
- LOC101883414 (galanin receptor 2a-like)
- ltb4r (leukotriene B4 receptor)
- ltb4r2a (leukotriene B4 receptor 2a)
- ltb4r2b (leukotriene B4 receptor 2b)
- mchr1a (melanin-concentrating hormone receptor 1a)
- mchr1b (melanin-concentrating hormone receptor 1b)
- mchr2
- npy (neuropeptide Y)
- npy2r (neuropeptide Y receptor Y2)
- npy7r (neuropeptide Y receptor Y7)
- oprd1b (opioid receptor, delta 1b)
- oprl1 (opiate receptor-like 1)
- oprm1 (opioid receptor, mu 1)
- pdyn (prodynorphin)
- penka (proenkephalin a)
- penkb (proenkephalin b)
- pnoca (prepronociceptin a)
- pnocb (prepronociceptin b)
- pomca (proopiomelanocortin a)
- pomcb (proopiomelanocortin b)
- pyya (peptide YYa)
- pyyb (peptide YYb)
- rxfp3 (relaxin family peptide receptor 3)
- si:ch73-379f7
- si:dkey-148a17
- si:dkey-27n14
- si:zfos-169g10
- sstr1a (somatostatin receptor 1a)
- sstr1b (somatostatin receptor 1b)
- sstr2a (somatostatin receptor 2a)
- sstr2b (somatostatin receptor 2b)
- sstr3a (somatostatin receptor 3a)
- sstr5 (somatostatin receptor 5)
